# PIM3

Organism: Homo sapiens
Source: miEAA, NPInter mature

microRNAs (64):
- hsa-miR-101-3p
- hsa-miR-1203
- hsa-miR-124-3p
- hsa-miR-1286
- hsa-miR-1297
- hsa-miR-1324
- hsa-miR-151a-3p
- hsa-miR-15a-3p
- hsa-miR-15b-3p
- hsa-miR-16-1-3p
- hsa-miR-181d-5p
- hsa-miR-195-3p
- hsa-miR-203a-3p
- hsa-miR-26a-2-3p
- hsa-miR-26b-3p
- hsa-miR-3065-3p
- hsa-miR-3125
- hsa-miR-3133
- hsa-miR-3143
- hsa-miR-3155a
- hsa-miR-3160-3p
- hsa-miR-3163
- hsa-miR-329-3p
- hsa-miR-330-3p
- hsa-miR-338-3p
- hsa-miR-33a-3p
- hsa-miR-33b-3p
- hsa-miR-362-3p
- hsa-miR-370-3p
- hsa-miR-377-3p
- hsa-miR-424-3p
- hsa-miR-4257
- hsa-miR-4289
- hsa-miR-429
- hsa-miR-4292
- hsa-miR-4465
- hsa-miR-449b-3p
- hsa-miR-484
- hsa-miR-486-3p
- hsa-miR-493-3p
- hsa-miR-494-3p
- hsa-miR-497-3p
- hsa-miR-506-3p
- hsa-miR-520a-3p
- hsa-miR-520d-3p
- hsa-miR-524-3p
- hsa-miR-525-3p
- hsa-miR-548b-3p
- hsa-miR-548d-3p
- hsa-miR-568
- hsa-miR-570-3p
- hsa-miR-574-3p
- hsa-miR-590-3p
- hsa-miR-615-3p
- hsa-miR-624-3p
- hsa-miR-649
- hsa-miR-6838-5p
- hsa-miR-7-1-3p
- hsa-miR-7-2-3p
- hsa-miR-744-3p
- hsa-miR-766-3p
- hsa-miR-767-3p
- hsa-miR-875-3p
- hsa-miR-9-3p
